# XRCC5 (X-ray repair cross complementing 5)

Organism: Homo sapiens
Source: TransmiR v3, ChIP-seq

Level 1: binding at a predicted promoter (94):
- hsa-mir-10396a
- hsa-mir-10396b
- hsa-mir-10398
- hsa-mir-10401
- hsa-mir-10a
- hsa-mir-12114
- hsa-mir-12119
- hsa-mir-12122
- hsa-mir-12128
- hsa-mir-12136
- hsa-mir-1234
- hsa-mir-1237
- hsa-mir-1301
- hsa-mir-1302-10
- hsa-mir-1302-2
- hsa-mir-1302-3
- hsa-mir-1302-5
- hsa-mir-146b
- hsa-mir-153-1
- hsa-mir-1538
- hsa-mir-196a-1
- hsa-mir-21
- hsa-mir-29b-2
- hsa-mir-29c
- hsa-mir-3122
- hsa-mir-3124
- hsa-mir-3128
- hsa-mir-3137
- hsa-mir-3183
- hsa-mir-330
- hsa-mir-3648-1
- hsa-mir-3648-2
- hsa-mir-3680-2
- hsa-mir-3684
- hsa-mir-3691
- hsa-mir-371b
- hsa-mir-3927
- hsa-mir-4256
- hsa-mir-4437
- hsa-mir-4508
- hsa-mir-4515
- hsa-mir-4640
- hsa-mir-4642
- hsa-mir-4660
- hsa-mir-4687
- hsa-mir-4706
- hsa-mir-4716
- hsa-mir-4728
- hsa-mir-4746
- hsa-mir-4761
- hsa-mir-4784
- hsa-mir-484
- hsa-mir-5087
- hsa-mir-5088
- hsa-mir-548d-2
- hsa-mir-548s
- hsa-mir-5571
- hsa-mir-561
- hsa-mir-564
- hsa-mir-5703
- hsa-mir-5704
- hsa-mir-5708
- hsa-mir-5787
- hsa-mir-604
- hsa-mir-6068
- hsa-mir-6080
- hsa-mir-6504
- hsa-mir-6505
- hsa-mir-6506
- hsa-mir-663a
- hsa-mir-6724-1
- hsa-mir-6724-3
- hsa-mir-6724-4
- hsa-mir-6748
- hsa-mir-6753
- hsa-mir-6769a
- hsa-mir-6772
- hsa-mir-6775
- hsa-mir-6780b
- hsa-mir-6784
- hsa-mir-6794
- hsa-mir-6797
- hsa-mir-6798
- hsa-mir-6806
- hsa-mir-6826
- hsa-mir-6859-2
- hsa-mir-6879
- hsa-mir-7-3
- hsa-mir-7161
- hsa-mir-7854
- hsa-mir-8075
- hsa-mir-92b
- hsa-mir-938
- hsa-mir-9986

Level 2: binding at a promoter supported by high-throughput data (102):
hsa-mir-588, hsa-mir-4451, hsa-mir-3177, hsa-mir-1307, hsa-mir-3179-4, hsa-mir-1908, hsa-mir-586, hsa-mir-548a-3, hsa-mir-3121, hsa-mir-933, hsa-mir-548o-2, hsa-mir-6877, hsa-mir-1302-4, hsa-mir-6766, hsa-mir-1303, hsa-mir-6865, hsa-mir-2277, hsa-mir-6816, hsa-mir-4503, hsa-mir-4512, hsa-mir-30c-1, hsa-mir-5094, hsa-mir-632, hsa-mir-3115, hsa-mir-8077,
hsa-mir-6817, hsa-mir-6125, hsa-mir-6804, hsa-mir-4453, hsa-mir-3146, hsa-mir-5001, hsa-mir-4804, hsa-mir-6516, hsa-mir-4438, hsa-mir-4448, hsa-mir-1273c, hsa-mir-6869, hsa-mir-6822, hsa-mir-5006, hsa-mir-6862-1, hsa-mir-1288, hsa-mir-1287, hsa-mir-3181, hsa-mir-147b, hsa-mir-103a-1, hsa-mir-548aw, hsa-mir-3150a, hsa-mir-3179-1, hsa-mir-6084, hsa-mir-4765,
hsa-mir-6859-1, hsa-mir-5697, hsa-mir-548bb, hsa-mir-1278, hsa-mir-3662, hsa-mir-6864, hsa-mir-3160-1, hsa-mir-6849, hsa-mir-4447, hsa-mir-4295, hsa-mir-7111, hsa-mir-548d-1, hsa-mir-628, hsa-mir-6874, hsa-mir-4721, hsa-mir-4485, hsa-mir-5089, hsa-mir-1248, hsa-mir-5091, hsa-mir-876, hsa-mir-4720, hsa-mir-5009, hsa-mir-6878, hsa-mir-6802, hsa-mir-6758,
hsa-mir-1236, hsa-mir-1226, hsa-mir-939, hsa-mir-3192, hsa-mir-6809, hsa-mir-6859-3, hsa-mir-6739, hsa-mir-499a, hsa-mir-1302-11, hsa-mir-30e, hsa-mir-4707, hsa-mir-186, hsa-mir-3140, hsa-mir-762, hsa-mir-4506, hsa-mir-6781, hsa-mir-873, hsa-mir-4651, hsa-mir-6848, hsa-mir-580, hsa-mir-4263, hsa-mir-4511, hsa-mir-6862-2, hsa-mir-1825, hsa-mir-578,
hsa-mir-6803, hsa-mir-1296
